Organism: Dictyostelium discoideum
Source: Gene Ontology annotations
Aspect: biological process
Evidence codes: IBA biological aspect of ancestor

Genes annotated directly (1):
- dtd (D-tyrosyl-tRNA deacylase): involved in, IBA

Further genes annotated to more specific terms (168):
DDB_G0267512, DDB_G0285335, gluS, DDB_G0293404, DDB_G0292448, drpp30, mserS, DDB_G0268718, DDB_G0285499, DDB_G0271100, gatA, rpc4, leuS, trpS, elp1, drpp25, DDB_G0275399, pus3, trmt61, DDB_G0284575, DDB_G0288255, DDB_G0283445, DDB_G0293222, DDB_G0276569, mettl1,
ctu1, trmt5, DDB_G0273135, fsjA, DDB_G0273625, mlysS, bud32, elp3, drpp40, valS1, DDB_G0271370, trmt6, dnmA, DDB_G0277337, DDB_G0272030, mpheS, DDB_G0273027, mproS, DDB_G0295715, dus4l, DDB_G0288723, DDB_G0283061, DDB_G0282855, dus1l, DDB_G0279743,
DDB_G0292692, DDB_G0288027, drpp21, DDB_G0286161, gatC, proS, DDB_G0282155, mtrpS, mgluS, metS, nat10, pop5, DG2033, mtyrS, argS1, DDB_G0268796, DDB_G0282171, thrS1, hisS, sepsecs, pus1, argS2, ctu2, DDB_G0289183, DDB_G0291816,
asnS1, rpb5, rpb6, DDB_G0269666, rpc1, alaS, elp4, DDB_G0268624, tyrS, qtrt1, DDB_G0286701, asnS2, thg1, DDB_G0275847, DDB_G0293682, DDB_G0267794, gatB, pop1, DDB_G0274073, glnS, DDB_G0269348, mmetS, thrS2, pheSA, mhisS,
DDB_G0271914, DDB_G0268496, elp2, mocs3, DDB_G0287079, DDB_G0278943, DDB_G0286929, mleuS, exosc10, iptB, mcysS, DDB_G0276783, serS, DDB_G0271378, drpp20, lysS, dus2l, DDB_G0279155, DDB_G0283737, DDB_G0278955, rpb10, DDB_G0288099, DDB_G0293380, mileS, DDB_G0278491,
DDB_G0272442, iptC-2, DDB_G0274745, pheSB, DDB_G0281619, ileS, DDB_G0271832, DDB_G0289191, DDB_G0293548, valS2, DDB_G0286567, clp1, DDB_G0277347, wdr4, DDB_G0293504, DDB_G0275613, DDB_G0275625, malaS, DDB_G0276633, DDB_G0291310, trmu, DDB_G0278481, DDB_G0288897, DDB_G0291908, DDB_G0274491,
aspS2, cysS, DDB_G0275667, pop4, dus3l, iptC-1, maspS, DDB_G0273343, DDB_G0276531, gtpbp3, DDB_G0280251, DDB_G0277081, aspS1, DDB_G0288019, DDB_G0273777, DDB_G0290623, DDB_G0291299, glyS

GO term: tRNA metabolic process
The chemical reactions and pathways involving tRNA, transfer RNA, a class of relatively small RNA molecules responsible for mediating the insertion of amino acids into the sequence of nascent polypeptide chains during protein synthesis. Transfer RNA is characterized by the presence of many unusual minor bases, the function of which has not been completely established.
Identifier: GO:0006399
Synonyms: tRNA metabolism
Parent terms: is a RNA metabolic process
Child terms with annotated genes: tRNA processing (113); tRNA transcription (5); tRNA decay (7); tRNA aminoacylation (43); aminoacyl-tRNA metabolism involved in translational fidelity (10)
